Organism: Xenopus tropicalis
Source: Gene Ontology annotations
Aspect: molecular function
Evidence codes: IBA biological aspect of ancestor; IEA electronic annotation

Genes annotated directly (3):
- tbc1d22a (TBC1 domain family member 22A): enables, IEA
- tbc1d22b (TBC1 domain family member 22B): enables, IEA
- ddit4 (DNA damage inducible transcript 4): enables, IBA

GO term: 14-3-3 protein binding
Binding to a 14-3-3 protein. A 14-3-3 protein is any of a large family of approximately 30kDa acidic proteins which exist primarily as homo- and heterodimers within all eukaryotic cells, and have been implicated in the modulation of distinct biological processes by binding to specific phosphorylated sites on diverse target proteins, thereby forcing conformational changes or influencing interactions between their targets and other molecules. Each 14-3-3 protein sequence can be roughly divided into three sections: a divergent amino terminus, the conserved core region and a divergent carboxy-terminus. The conserved middle core region of the 14-3-3s encodes an amphipathic groove that forms the main functional domain, a cradle for interacting with client proteins.
Identifier: GO:0071889
Parent terms: is a protein binding
